Hypoplasia of the fovea (HP:0007750)
Homo sapiens, Enrichr library Human Phenotype Ontology

Set type: genes associated with a phenotype
Resource: http://www.human-phenotype-ontology.org/

Genes (9):
CACNA1F, ELP4, GDF3, GDF6, MITF, OCA2, PAX6, SLC38A8, TYR
